# Pelviscapular dysplasia ORPHA:93333

Organism: Homo sapiens
Source: Enrichr library Orphanet Augmented 2021
Set type: genes associated with a disease
Resource: http://www.orphadata.org/

Genes (101):
ADAMTS12 ADAMTS2 ADAMTS5 ADAMTSL1 ADGRL4 AGTR1 ANGPTL2 AOX1 ASPN BGN BHMT2 C1R C1S CCN1 CCN4 CFL2 COL12A1 COL14A1 COL16A1 COL1A1 COL1A2 COL3A1 COL4A1 COL4A2 COL5A1
COL5A2 COL6A1 COL6A3 COPZ2 CRYAB CSPG4 CXCL12 DCN DDR2 DPT EBF2 EBF3 ECM2 EDNRA EGFLAM EN1 F10 FAM114A1 FAM180A FAP FBN1 FERMT2 FIBIN FLNC FN1
FNDC1 FZD4 GPC6 HMCN1 HSPB2 HSPB6 HSPB7 ISLR ITGBL1 KANK2 KCNJ8 LAMA4 LMCD1 LMOD1 LOX LRRC15 LUM MEDAG MEOX2 MMP2 MRGPRF MXRA5 MXRA8 MYH1 NGF
NNMT OLFML3 PCDH18 PCOLCE PDGFRB PLPP3 POSTN PPP1R3C PRRX1 PTPN21 SLC38A4 SNAI2 SRPX SRPX2 SSC5D SVEP1 SYNC SYPL2 TBX15 TBX18 TEAD1 THBS2 TMEM100 TMEM47 TNS2
ZFHX4
